Kinase: MAP3K20 (mitogen-activated protein kinase kinase kinase 20)
Species: Homo sapiens
Database: KEA3, STRING library
Content: functional partners from STRING

Associated proteins (780):
ALG2, BIRC5, DERL2, RPS6, TICAM2, INS, NME8, INHBE, PHLPP2, DNASE1L3, HSPH1, PRKAA1, RGS21, AXIN1, DOK4, ILKAP, DNAJB4, IRS2, PTPRF, RAB4B, CYTIP, NUMB, DIRAS1, ARL8A, FMN1,
A1BG-AS1, RASL12, MAP2K3, RGS19, ARL4C, SERF1B, ZFP2, TRIM47, FOS, PTPRJ, NHERF2, MYSM1, UBE2E3, PPP2R5A, RPS27A, RAD51B, PPP4C, APTX, VAV3, BMP8B, MAPK12, SIL1, RGS7, RGS11, ARL1,
PPM1B, UBE2D2, FN1, TBKBP1, CASP3, DMC1, CAMK2D, PAIP1, ANKRD65, UBE2J1, EIF4G2, PPP5C, PIM1, NSF, LEFTY2, SLC33A1, ARF6, PARD3, PPP2R5E, MAPK8, ERLEC1, BRD4, FRAT2, ATXN2, INPP5K,
MAP3K7, SLC25A20, FKBP14, FKBP11, RHOU, PPP3CA, PIK3C2B, ASCC1, GRB2, FMNL1, FOXA2, TUBGCP2, VAPB, ANK3, CNOT3, ABI3, KIAA1614, TENM3, SOX6, MAP2K6, SDR39U1, ARL17B, PTPRN, RAC3, DUSP12,
PLCG2, MAPK9, PPP3CC, FKBP3, TGFB1, PTPRN2, REM2, ANKRD17, LNX1, PATJ, BIRC2, ZFYVE19, NEURL1, MAP3K3, MIB1, USP32, GSK3A, AKAP6, GDF10, SLC33A2, ARL17A, IQSEC2, ALG1, SKP1, RABL2A,
SFN, EFNB3, HSPA6, IGHV3-15, PTPRQ, MAPK14, VAV2, ALG1L2, BRDT, ANKRD44, BMP10, LYAR, MMP3, IRS4, HGS, MAP2K4, IGHV3-43D, STYXL1, MAP3K9, RHOC, UST, CALHM6, KIF16B, TP53RK, IGHV4-38-2,
RHEBL1, EDA, DOK2, DLG5, TSSK1B, CHKA, PAK4, PTPRD, STX2, BDNF, NTF4, RGS3, BRD2, GDF7, VAPA, INPP5E, PAK2, GRIP1, RPL10, BMP4, UAP1, ETNK1, RAP2A, ARL15, UCKL1,
CBLB, TGFB3, PTPRS, HSPB7, RAD51, EFNB1, LNX2, YWHAG, RAB12, DERL1, RHOA, PTPRM, PLCD3, PPP6C, MAP3K15, RAP2B, RHOB, MAP2K2, HELZ2, MAP2K1, CCBE1, LIMS4, DOK6, ANKHD1, PTPRZ1,
NACC2, ARL14, RHOJ, FKBP15, MAP3K12, TRIB1, YWHAQ, INPPL1, UBE2L3, RHOBTB3, PPEF1, CRKL, FKBP7, EFNB2, BMP7, ARL11, UBE2D4, ARL10, GYS2, ASB7, FKBP1C, PTPN18, EIF4G3, CARHSP1, RAB2A,
ARF4, ANKRD1, PIK3C2A, SPNS2, PTPN1, KIDINS220, PTPN21, XRCC3, SSH1, RAB39B, ANK2, BMP5, SSH3, HRAS, UBE2S, MAPK11, PPP5D1P, CDC34, MELK, YWHAH, TMEM109, PI4KA, FRS2, PPM1G, SHANK1,
KRAS, TERF2IP, TGFB2, PPM1A, ARL9, PAK3, RND2, NHERF4, DIRAS3, FKBP5, MIB2, GRAP, RAP1A, RASD2, CSNK2B, NCBP1, GRAP2, HSP90AB1, TSSK6, SHC3, MAP3K2, MYD88, AGRN, BIRC6, PLCH2,
SH2D1A, RHOG, RGS8, FKBP8, PPP2R3C, PARD6A, PP2D1, SHC1, PPP1R27, GRAPL, BIRC3, RAB11A, RASL10B, PLCG1, IL16, EFNA4, SLC11A1, CRK, ARL16, GDF2, UBE2T, PAG1, NHERF1, IGLL5, UBE2D1,
ANKAR, NKPD1, HELT, GABRA5, MAGI3, FKBP10, HSPBP1, LLGL2, PTPRR, HUNK, UGP2, RGS16, UBE2N, RESP18, RGS10, H3-7, PTPN14, FRAT1, RAD51D, MRPL16, RELT, OS9, SPNS1, RIT1, PPP1CA,
TENM4, WAS, RGS12, STXBP6, MSTN, SH3PXD2B, FKBP2, RAB2B, WASL, PIDD1, RAP2C, NCS1, SPNS3, SAMSN1, LRIT3, SEC23B, SYNJ2BP, PTPN13, NUMBL, PGM2L1, BUB1B-PAK6, PIM3, TSSK2, FBLN5, YWHAZ,
INPP5D, PTPN4, GYS1, RNASEL, TSSK4, GATA2, PLCB4, PASK, TMEM150B, PTPRG, FRS3, ARL5A, RABL2B, MAPK15, HSPB6, MAP3K5, TAB1, VAV1, HSPA1B, DNAJC27, PAK1, RGS5, IRS1, CYLD, CACNB3,
RALA, EFNA1, TRIM23, PIK3C3, PTPRB, BOLA2, RHOT1, PARD6B, RALB, GRIP2, PTPRO, SEC23A, IGF2, RSU1, STK40, EP300, ABI1, PTPN7, ZFYVE1, ARL4A, PKLR, RPS6KA1, RHOH, SASH3, RGS6,
UBE2D3, PLCL1, DVL2, TMEM203, ZNF227, PDP1, UBE2G1, MAPK4, RRAS2, BMP6, STOML1, RAB14, FKBP4, YWHAB, RABGEF1, AXIN2, PPP3CB, INPP5J, PPM1L, PDPK1, TRIB2, RAB25, SART3, UBE2R2, MAPK1,
MAP3K6, PIK3C2G, ARF3, FOXA3, ZFP1, PTPN22, ARL13B, FKBP9, KDM6A, MALT1, CFL1, PTPRC, BIRC8, MAP3K1, ARL3, FKBP6, STXBP5, PTPN23, ARL8B, PRUNE2, RHOBTB2, UCK1, GABRA1, UBE2E1, OCRL,
DOK3, CERS1, SLC11A2, BIRC7, RGS18, EARS2, BOLA2B, TNKS, RGS2, VRK2, CPLANE2, SUDS3, ANKRD45, SFRP4, TAF7L, MAP3K4, ATAD2B, RAC2, ARMC7, HSPA4, PTPN5, PTPN12, ANKRD60, PLCB3, GPN2,
DSTN, PTPRK, RHOQ, ANKRD53, AKAP1, PTPN6, PLCL2, GSK3B, HSP90AA1, APC, STK11, LRGUK, MAP3K13, GOPC, ALG1L1P, GDF9, ARL6, BMP15, SGK3, GLS2, AKAP8L, RFXANK, PDP2, RGS9, RRAD,
SESN2, INHA, RERGL, SMG1, EFNA2, PPM1K, MAP2K5, UBE2U, FLII, SH3PXD2A, GDF15, CASK, GPR148, MYC, RND1, ZNF660, PTPRH, MCF2, PTPN11, PPEF2, UBE2K, MRAS, CD4, ABI2, AKAP13,
RGS14, CDK2, TNIP3, CBLC, DOK7, PI4KB, PPP2CA, PIM2, YME1L1, FKBP1B, MAPK6, ZNF71, PTPN2, ZNF567, RERG, INHBC, PARD6G, SLC9C2, STK24, TRPA1, SHANK2, ETNK2, SHC2, HSPA4L, PPP2CB,
FOXA1, SYNJ1, PTPRT, MTOR, NTF3, AZI2, PPM1N, TIMP1, INPP5B, APC2, UBE2E2, GDF11, CLDN3, TRIB3, CHAF1B, EYS, UBE2C, PKM, LONRF2, RPGR, PPP2R3B, PLCB1, BMP8A, REM1, COPA,
CBL, KTN1, SASH1, PDZK1, RGS20, SYNJ2, KDM6B, GAK, IGF1, ANKEF1, DOK1, ITSN2, MAP3K10, TRAF7, PLCZ1, PPP2R5D, RRAS, CCDC22, ZNF622, HSPA1L, ITSN1, HSP90B1, CUL5, PLCD4, RIT2,
WHRN, PTPRE, BPTF, PDZD7, VPS35, EIF4EBP2, CD40, ARL5B, ANKRD61, IGDCC3, SERF1A, TENM2, E4F1, PTPRU, TAMALIN, HSPG2, ARF5, VPREB1, GDF6, RHOD, YWHAE, CAMK2N1, RPL10L, AKR1D1, AARS1,
LRIT1, CAMK2G, UBE2A, RAP1B, ARL5C, PRKDC, ANKRA2, PSME2, STXBP5L, CFL2, MPDZ, FAM174C, RHEB, DOK5, PPP2R5C, RAC1, UBE2B, DUSP1, RAB5A, BRD3, ZNF544, ANKDD1B, NEURL1B, MOSPD3, PLCB2,
ARHGAP27, PLCH1, JUN, RASL11A, LLGL1, RGS4, PDZD2, PPP1CC, ARF1, WDR64, PLCE1, KCNK12, UBE2Z, INS-IGF2, RHOBTB1, JUP, ALG11, RPS6KA4, DVL3, ATXN2L, PPM1D, RASL10A, PPTC7, ANKLE1, PAK5,
PPP2R5B, SH2D1B, CHKB, RHOT2, LEFTY1, MAPK3, SAMD5, UBE2W, GDF1, SHC4, SSH2, PTPN3, NGF, PPM1F, UBE2L6, RAB42, GDF3, GDF5, GRID2IP, TNKS2, RHOF, ERAS, DUS2, GATA5, XIAP,
TRRAP, PTPRA, FRMPD2, BMP2, NAIP, RHBDL3, CTNNB1, TAF7, UBE2I, MAGIX, USH1C, NODAL, PTPN9, PPP2R3A, DIRAS2, CDC42, CASKIN2, INHBB, RAD51C, RAB4A, NRAS, EGFLAM, RPS6KA5, DNAJC6, UAP1L1,
EFNA5, TIAM2, UCK2, ARL4D, RGS13, RGS17, RHOV, ZNF35, PARD3B, RGS1, DVL1, CLIP4, TRAP1, IGHV3-11, ZNF33A, PPM1E, BMP3, RRBP1, EIF4G1, FKBP1A, MAPK13, RAB39A, HSPA5, INHBA, RAB11B,
PIGA, ABRA, TSSK3, ANKDD1A, PRKAA2, PPP1CB, MAP2K7, HSPA1A, GEM, EFNA3, AMH, PLCD1, RASL11B, UBE2O, PTPN20, HACE1, SESN1, PDZD11, ANK1, MAPK7, AKAP7, DERL3, PKN1, MOSPD1, RND3,
HES3, NIM1K, WDR38, TGFBR1, RASD1
